Organism: Homo sapiens
Source: Enrichr library TargetScan microRNA 2017
Set type: predicted targets of a microRNA
Resource: http://www.targetscan.org/

Genes (1662):
MAFG, CDC73, SH2D2A, COQ8B, IFITM10, YKT6, DPYSL5, ZSCAN29, NEDD4L, RPL27A, CYTH3, PPP1R37, ITK, TMEM259, RNF168, RNF170, CPSF6, TNFRSF10D, CDS2, RFT1, NFAT5, BCL2L11, TCF25, CCNO, FURIN,
PDCD7, IQSEC1, PXMP4, TAOK1, MUC5B, RUNX1, KITLG, ELOA, ZNF81, COMMD9, CREB5, GAB1, SETBP1, MAPK10, ITPK1, NRSN1, PTGS1, POLR3A, CHST6, C2orf72, KLHL35, HECTD2, MCM6, FREM2, SMAD9,
HLA-DOB, KCNJ8, RAP2B, RNF103-CHMP3, FBXL18, CACNG3, RNF34, PNPO, TMEM164, HDAC9, FHIP1A, PVR, RNPEPL1, RYR3, MRPL49, STAM2, GSTM1, RABIF, SORCS2, ANKS6, CLMB, ADD1, MDM4, SEPTIN6, IPO11,
PMCH, CYP4F3, CCDC81, WDR37, HS6ST1, TMEM63C, KIAA0930, TSPAN18, MBLAC2, ZKSCAN2, HHIPL1, EFNB2, SIRPG, BBX, NT5C2, AFG2A, OTUD6B, HNF1A, FKRP, TRANK1, PTH2R, CMTR1, HERC6, GPR180, INHBC,
NXT2, ERG, BCAS4, VSIG10, PLEKHS1, SYNJ2, CHD5, CXCR3, MYOM3, USB1, PI4K2A, NXPE3, CFL2, BSN, PRKCA, TBC1D28, NANOS2, AADACL3, N4BP3, PLEKHB2, CERS6, VAPA, RNF126, ALPK3, PTK2B,
CCDC124, ARL3, MTMR4, DRC4, DNAJC30, PRMT2, RSU1, ECE2, UQCC1, OR51E1, DIRAS2, FAM168B, ATG16L1, PCDHA13, OTULIN, PLA2G4D, DCTN5, SRGAP2, AP1AR, NDE1, CDK5R2, CASP2, ABCD1, MED21, BMP8A,
TMEM168, TMEM260, CNTLN, SLC38A10, APBA2, RYBP, PLEKHB1, ZMIZ1, SH2D5, SHC2, ZNF652, AMPD2, TRIM4, RNF14, HOXD13, ADAMTS1, GLRX3, SLC5A12, JHY, SLC25A53, CABP7, THRB, SYN2, TRIB2, SLC39A10,
TMCC3, ANAPC2, CYP26B1, RTL6, INHBE, IYD, RIC8A, SLC2A10, TLR8, TC2N, RBM20, NDUFA11, ALKBH1, PNPLA4, SNAI3, PDXK, SLC1A2, ATRN, TMEM106A, CACNA1E, TMEM119, KLK3, CRMP1, SMURF1, MEGF9,
KLF13, BMERB1, NXPH3, SLC6A6, METTL8, BACE2, THBS2, TRIM44, PCGF5, KLHL5, RC3H1, AZIN1, ZDHHC3, ABCC9, KCND2, LYSMD3, ARL1, CEACAM8, SLC25A48, AMER2, PSMA8, E2F2, ADGRF2P, AK4, KCNE3,
C20orf203, SHISA7, RUNDC3B, DDAH1, ICOSLG, SLFN13, IMPA1, DNAJC5, DNAJC16, PFKFB2, STRA6, CYB561D1, FCGR2B, ABLIM2, LRIG2, SSX2IP, CYFIP2, KLHL15, EXOC2, TMEM70, SACK1H, GLUD2, CRAMP1, NLRP12, ART3,
SLC34A2, RIPK1, ZNF704, CELSR1, GFRA3, MTMR3, KCTD11, PGM3, SH3GL2, ZIC4, GBP4, FOXK1, GGCX, PERP, IDE, NEK11, RAB3B, TMPRSS13, PADI4, RAB11FIP4, HMGB3, CCDC141, APPBP2, LEMD2, NGFR,
CD79B, SMOC2, XKR4, SEMA3C, FHAD1, PLXNA4, OSBPL8, RIMS2, THSD4, LSM5, ATCAY, MRPL19, KCNC1, KRTAP4-8, C1QTNF5, PARVA, GPBP1, PANK1, LINC00598, MMRN2, CLSTN2, CREBBP, GSTM2, ELOF1, TCF3,
FUT8, VGLL3, KIF24, MTUS2, RRM1, FUT2, SLC38A7, EGF, RNF182, USH1G, IPO9, SRSF10, MSI1, HDAC4, DUSP26, CD200R1L, EMP2, OTUD7A, CCDC50, CAV1, ZFP28, HDLBP, RASL10B, TATDN2, TIMM10B,
ORC4, CLEC18A, SIDT2, HNRNPC, PITPNM3, BRPF3, TMPRSS11BNL, MYBPC3, KATNAL1, NDFIP1, PCDHA1, ARHGEF19, LRSAM1, SEZ6L, MAP1B, TMEM120B, FOXO1, SPATA31D3, GNAI1, FMO2, NATD1, MEX3A, ZNF732, MFRP, SPATA6,
ATP11A, PPIL6, TTC14, NUCKS1, PARD6G, N4BP2, CCL4L1, ENO2, TMPRSS5, MOSPD1, RTN4, ZDHHC8, NFAM1, HSF2BP, SLAMF8, FADS6, BET1, CLN8, FGB, CA2, C8orf33, FGF5, PRKG1, SLC6A17, MSI2,
B4GALNT1, GTF2F1, CARHSP1, KAZN, WT1, KSR2, N4BP1, DNAJB12, DCAF4L1, TMEM182, MEIS1, MYEF2, GCC1, PDLIM2, SNTN, SLC12A3, GABRB2, GALNT2, RAB3GAP2, CHTF8, TMEM165, CLASP1, SREBF2, HPS3, AMPD3,
SLC39A8, BTBD10, P2RY13, APBA1, SYT2, CASZ1, NME3, IFNA1, SEC14L2, MN1, SURF4, SIRPB1, ZNF761, EPG5, NALF1, ZBTB37, TOM1L2, ARHGEF25, PDK2, L3MBTL4, H2AZ2, ATP2B1, TMEM50A, BCAS1, MGAT4A,
TENM2, SEC63, VTA1, DENND4B, SELENOF, RBPMS, GPR26, TCF20, UBFD1, CDC23, PSAPL1, KPNA4, ELAPOR1, ST8SIA3, ACOX1, RAI1, ADAT2, ALDH4A1, ZNF264, PCDHA8, GLI2, USP45, SASH1, HLA-G, IMPDH1,
EIF1AD, MISP, IL2RB, C11orf58, TRIB1, MAP2K4, TMEM185A, RGS12, PPIE, DUSP3, KLHL18, TSPAN7, ADCYAP1, TTBK2, ANTXR1, KCNJ9, WWTR1, MTUS1, CABLES1, EXD1, IGF1, TAPBP, LONP2, VMA21, TMEM184B,
FOXA1, MYO3B, GLB1L3, BBS1, SEC14L6, CASP10, FSTL5, TCF21, CIP2A, BTBD3, LYRM7, AAK1, DNAH11, GDAP2, IL1A, DIS3, RPUSD1, NAT9, LTB4R, UNC80, IFFO2, KREMEN2, GGA1, AKNA, KRT77,
NR3C1, FAM131B, PEX5, AK2, NOS1AP, SH3TC2, A1CF, IFFO1, IL17RD, TGOLN2, PCDHAC2, LPL, NPHP3, OPA3, USP15, RNF146, MAML2, AKAP5, SLC24A2, YIPF6, SYT1, PIH1D2, SIRPB2, CFAP157, CLEC5A,
HIF3A, HECTD4, FSD1L, ZNF286A, RBPJL, UBE2QL1, PTGER3, ARHGEF6, CNOT6, RPS6KL1, TBC1D23, C11orf87, OPN3, TPRG1, ADCY2, SACK1A, MLEC, ZNHIT6, SV2B, SPATA31D4, SMC2, E2F4, STK32B, KRT36, ATXN1L,
SGCB, LY75-CD302, MCM9, PRAF2, GDAP1, KLK2, TRMT61A, IREB2, AP3S2, FCGR3A, FSTL1, DCX, FBXO45, ARHGEF3, PCDHA3, SDE2, BCDIN3D, KCTD10, MTMR9, TTC39B, DOK2, YPEL1, KLHDC10, BDH2, CLCN6,
FBXO28, FOXI1, FXN, LTB4R2, RAB11FIP1, TICRR, PPM1A, SCAMP4, APMAP, NUP153, CENPBD1P, AATF, SIK3, IBTK, ZNF780A, MEAK7, MOBP, FGF14, FBXO32, XRN1, VEZF1, ZBTB8B, SPIN1, NSL1, CBL,
SHB, AGPAT4, POU2F2, ASB8, PRRC2C, HMG20A, ENOX1, ABCC1, PCDHAC1, HSPA12A, ACVR1C, NEUROD2, CCDC70, ANKRD11, PSG1, LPGAT1, ZNF260, IGFN1, VPS36, USP37, HSPB2, UTP14A, RSPH4A, UTP25, HINFP,
TOB2, TMEM109, SHISA6, STS, KCNA7, ARHGAP19, ZNF696, XPR1, ADGRG5, TRPA1, STUB1, KCNC4, CHST2, RFC5, CIDEA, RBMS3, MAP2K6, IFNA13, ZNF506, MPZL2, NID1, RAPGEF5, BRWD1, FAM53C, CMTM3,
NCOA4, TNNI1, HOXB13, MED29, WSCD2, RPUSD4, SLA2, REST, CLRN1, EP400, CD302, RBM14-RBM4, PHKG2, BAIAP3, RNF175, FCGR2A, LGI2, EHBP1, CTIF, ZYG11B, PEAK3, PADI2, RAX2, NOTCH2, BMS1,
WNT2, IGDCC3, PHKA1, BCL2L1, MECP2, FGF11, STIMATE, DMBT1, DNAJC18, C5orf24, VMA12, DTL, CS, C1orf198, NANOS1, GJB6, HCN3, GPD1L, SIRT5, CCRL2, TOR1A, FMR1, MIS12, HSDL1, RAB6C,
AOC3, SLAIN1, RBMS2, TNFRSF1B, PPARA, PPAN-P2RY11, IRX2, MRPL30, ARG2, PGAP6, FNDC5, ANKRD52, RIC8B, CRIP3, CNGA2, CRYGS, DCUN1D2, CAMTA1, AOPEP, ZNF678, TMEM236, LSM14A, ARRB1, PCGF3, SLC25A17,
FOXJ3, ARL4A, ERGIC1, IPCEF1, S100P, SLC22A23, ATP8A1, ARC, BCL2L13, VARS1, RIMS3, PTDSS2, GMEB2, CRLS1, SFTPA2, SYNPO2, SLC35F6, KBTBD12, UBASH3A, PLXDC1, MED13, PIK3R3, PRR29, LRRC36, MPP2,
ATXN7L3B, PAX1, ABHD4, PAX2, AQP6, LRAT, SLC39A14, SLC4A4, CYREN, IGSF9B, NCS1, RETREG3, PCDHA11, TMEM213, DHX33, NSA2, SAMD5, TIAL1, LARP1, OTUB1, FRZB, MAX, PROK1, AIF1L, RANBP10,
TSHR, ASXL1, BTBD9, PDGFRA, NPSR1, TLK1, UTP14C, PHC3, ACAD10, LEP, TNRC6B, MPRIP, MAP6D1, CD5, APOL1, UBN2, PTPRE, HS2ST1, TTLL10, KCNQ4, SLC6A1, KDM2A, NAA50, SLC60A1, STK17B,
ZBTB21, MOCS1, NSD2, GXYLT1, ZNF229, PLS1, SEMG2, ZMAT3, WDR48, SRRM4, AP2B1, TLR7, ANO4, PLXNA2, TNIP2, PMPCB, TRIM55, DCUN1D5, ICOS, PYCR3, ZNRF3, NADK, NRSN2, ERN2, CHRNA4,
ZNF776, PRR19, DYRK1A, SFTPA1, PGR, ZDBF2, SMU1, CCDC9B, ZNF275, SAR1A, ZNF716, FGR, JPH2, GID4, SLC38A2, LPO, SBF1, SREK1IP1, PCDHA4, CNKSR3, PCDHA6, SYT12, CASC3, SLC7A5, NUTM2D,
GRK3, OIT3, TBC1D5, SRC, MAP3K2, P2RY11, ZNF219, PPFIA4, DMWD, QKI, FAM13A, HEMGN, RBM47, SRXN1, PARM1, ADM2, TBKBP1, PDE2A, HARS1, PPARGC1B, SLC35F1, WIZ, PRKRIP1, DHRS13, TEX15,
ZNF365, CD44, PAK4, RMND5A, ITIH6, RAPGEF1, FAM168A, ZNF362, IST1, PRH2, HAS3, VSIR, CA8, IL33R, NRCAM, GCFC2, LIAT1, CXCR6, TUBB1, CEPT1, WNT3A, PDE4C, PECAM1, DDI1, RBM5,
XRRA1, SENP1, GAB4, OXNAD1, QPCTL, VAMP4, PXT1, CALML4, SDK2, ATXN1, CTAG1A, IRF4, KIAA1671, POFUT1, SYT7, PTPRT, INKA2, KCTD12, DCAF17, BLOC1S5, P2RX1, TMTC1, CABLES2, CDSN, ZC3H7B,
MEGF11, PEPD, CX3CL1, DPYSL2, PTGIS, ANTXR2, ZNF286B, QSER1, PTPRJ, MPC2, LRTM2, SBF2, PPP1R12B, RBM15B, P2RY6, CLEC18B, ARL17A, GNL1, CLLU1, SCD5, KIAA1143, ZP4, NAV1, LINC02693, FLRT1,
DISC1, RBM23, KRT19, SORD, PIEZO2, ZFHX3, TBC1D15, TGFBR2, PPM1E, LYAR, MRPL17, CDCA8, PRX, UBE2D4, RCHY1, BRF1, RSBN1, GRM5, BCL6B, CILK1, CALM1, ARHGAP32, EFNA1, SUV39H1, PDXP,
FOXRED2, CBX5, MARCHF5, SCARA5, TMEM222, ZCCHC24, SNX9, LAMP2, BIN3, CLYBL, CLTB, DUSP16, TUB, NFASC, RBMXL1, CLEC18C, GRIPAP1, SOCS6, SUPT7L, ACSS1, CRTC1, ACVR2B, SOHLH1, HNRNPDL, LDHAL6A,
TMEM196, RAB5IF, VSNL1, MAP6, TNFSF15, CNOT6L, ITPRIPL2, MCHR2, PPHLN1, STIM1, ADRB1, SCN3A, CASP9, DAZAP1, PMF1, HIPK2, CELF5, CASK, B3GAT3, ZNF382, CYP2U1, TNFSF4, DIMT1, TRPC6, ZNF507,
FAF2, ERMAP, CTTN, FSTL4, INAVA, SEC14L3, CSRNP3, GFPT1, ZNF331, RAPGEF3, RRP12, VSTM4, RILPL1, SOX6, PCDHB7, SMIM15, VTCN1, TRAF1, SHISA9, TSPAN14, OLR1, ARL6IP5, FOXL2NB, TLR5, NSUN4,
MARCHF2, C1orf21, ZNF548, WFS1, APOL3, RAB40C, PTBP3, PSEN1, STRN, ELL2, PPME1, ONECUT2, RRM2, LASP1, SEC61A2, COL4A6, CIB2, ZNF706, ZNF234, SLC25A30, ATP10B, CIT, DUSP4, EFNA5, WNT7B,
PADI3, MXD1, HR, CUX1, RAB8A, EPAS1, FBXL20, PIK3C2A, SYT9, GLG1, TMEM185B, GRB2, NRGN, SPRY3, PARP9, SCN4A, PALM, SH3GL1, TIFA, NUB1, COA7, GLUD1, AXIN1, RIOK2, CYP2F1,
HOXC9, MYCL, TEX22, CASKIN1, PCDHA12, ZNF469, DBT, AWAT2, CLEC16A, RIMKLB, PCDHA5, ZHX3, SPRY1, RAF1, MED26, DHRS9, MACC1, GDAP1L1, CLINT1, LMX1B, PCDHA10, MTRF1L, SLN, FADD, SH3BP2,
PRKAR2B, TNFRSF9, FOXN2, CMBL, DTX4, TMEM201, PFKFB4, PRKCSH, TEPSIN, COL1A1, RTN3, DUSP2, MAP4, GNRHR, CLCN5, ZBED4, CNIH1, ADCYAP1R1, TADA2B, SMDT1, SUDS3, CFHR3, ULK2, IBA57, TFPI,
HEYL, TK2, ZC3HAV1L, TIMP2, RSPO3, ZNF317, ORAI3, SLC22A31, DGAT2L6, KNG1, NUP160, POLR2J3, SPATS2L, C3orf38, ZNF648, TMEM40, MARCHF9, CD300LD-AS1, CCSAP, ZSCAN32, MXI1, RCBTB1, PPP1R9A, HCCS, PABIR2,
RBM4, SARM1, KCNS1, TIPARP, IL17RA, CHIC1, A4GNT, TMEM167B, TCP11, LUZP1, SPTB, GUCA2A, MAST4, DECR2, MFAP4, MGRN1, LGR4, TOP1, EMD, RAP1GAP2, AFAP1, TSPOAP1, CPT1A, ZEB2, PRKACB,
MID1, STX17, NMT1, AXL, IRGQ, SLC6A5, GNAL, CNTNAP2, NOX5, KCNN3, ORMDL2, AMMECR1L, NUS1, STYK1, ZBTB44, ZNF551, OPN5, SOAT1, PNMA2, TMEM174, ACTR8, CYP20A1, RBM28, KCTD9, SNX33,
PROM1, ARPIN-AP3S2, ADIPOQ, KIF6, FGF1, MAPK1, PRDM16, RALBP1, PLAA, REEP6, ATF7, GSG1L, GPR173, TBCEL, POU2AF1, HLA-DPB1, GINS2, RPS29, CHMP3, PHETA1, TET3, GOLGA7B, CORO2A, TNK1, MYNN,
ENAH, C10orf90, TFDP2, KRT8, LRRC19, SLC25A34, H2BC12, DOT1L, MFAP3L, SLITRK3, SYNGR3, PIM3, GATAD2B, HGSNAT, ELMO1, TGFBR1, TMEM80, ATXN7L3, DIP2C, KRT85, PDE10A, MED14, RAB9B, PPP2R5D, CA12,
CEP44, JAKMIP3, SH3GLB1, ADAMTS2, ATP2B2, SDK1, SPRR1A, LYPD6, CYP4F2, FGF9, GABRB1, RTL9, ZCCHC4, RAB31, NTN1, TRAF3, XPNPEP2, POFUT4, NPTXR, ADAM22, EDARADD, ARHGAP5, CTU1, HCN4, PAN3,
ATP1A4, RDX, SLC22A15, CDK9, FAT2, ADAM10, ACTR1A, KCND1, GYS1, FADS2, ENTPD7, TPBG, STRBP, GRIA2, SLC15A2, PARVB, FAM219B, CBR1, LSAMP, PCDHA7, SYNGR1, KCNIP1, TAF5L, MBD6, TMPRSS3,
CTAG2, LMNTD1, INA, HEXIM1, SF3B3, IL27, ZNF594, LRRC4, LRP4, FAM131C, VDR, MBD4, NCAN, IFNAR2, SERPINI1, FMN1, TLCD3A, S100A7A, TCL1A, TPPP, BHLHE40, JMJD6, RAC2, IL21R, MAN1A2,
LST1, SLC2A13, C6orf89, PPDPFL, MARCKSL1, CDS1, DAGLA, EPM2AIP1, ITSN1, MBD1, B3GAT1, GDF6, ARHGAP29, TYW5, TSPAN3, ANKS3, TMPO, PABPN1L, CYTH4, MAGOHB, ABHD12B, CCNJ, GALNT10, BMP8B, TRAPPC13,
ANKRD33B, SLC22A3, RSF1, CDCP2, GASK1B, ALG3, DCLK1, ARGFX, LUZP2, CNTN5, SCAMP5, HOXC8, MCTS1, PCDHA2, TMEM248, CXCL12, FCGR3B, GK, TFCP2L1, SH2D1A, TRERF1, MTAP, TTC31, ATPSCKMT, PRDM11,
PPM1H, CREBL2, RAB36, DLL4, SLC36A1, MACROD2, FBXO31, FPGT, AMD1, CISD3, SPRED1, WDR5B, OAS2, HDX, MYADML2, SUFU, NPAP1, SNX6, HEMK1, DSTN, MAP2, GUCY1A1, ZFTA, NMNAT2, MUC20,
FAM3B, LRCH2, TANGO2, TLCD2, ZNF578, EPB41L1, ABCD2, GDF9, BPIFC, PLEKHG4B, FRY, SPRR1B, ZBTB7C, RBM19, CRB1, OCIAD1, RALA, FGF2, PIK3R1, OLIG2, CTAG1B, EIF5AL1, TSPYL5, RNF4, CREB3L2,
GRID1, MMS22L, RCC1, RASGEF1C, C11orf68, SLC39A9, FOXH1, GIT1, KMT2C, ZNF589, PPP1R3C, RHOV, SESTD1, SGCD, SECISBP2L, EPB41L3, ING5, GMFB, USP22, LINC02908, GATD1, SHC3, SLPI, GPX3, WIPF2,
WDFY2, VCF2, LPP, ITGAV, CHST10, TMEM184A, CSNK1G1, PAK1, COXFA4L2, NXPH1, MIB1, LRRC58, CCN5, PSMB11, SLC1A4, ZNF740, PDCD2, GRM6, SGCZ, FGD3, PCDHA9, CERK, EIF5A, ERLIN2, MTSS2,
FCHSD2, RNF180, COQ10B, TEAD1, PLEKHO2, EFR3B, OGT, COL4A1, KIF13B, PAFAH1B2, BEND4, CERT1, WFDC13, PAK6, SSR1, PRKAA2, WDR81, PDPN, DVL1, C18orf63, LILRA5, DSCC1, JRK, FLYWCH1, CYB5R1,
ENTREP1, CORO7, SOX7, SMIM12, TNRC18, DSTYK, SLAIN2, RGS2, PHLDA3, ETV1, RREB1, VXN, RTL8B, DCAF10, ACOT13, ZNF555, CHRNB2, DBN1, CTSC, XKR7, MTX3, FAM20A, CYP27C1, SMCO4, CTNNB1,
UNC119B, MUS81, ZSCAN31, AFMID, AKR1C4, CHM, KREMEN1, SYK, FREM1, PHB2, WSCD1, SOX1, ILF3, PRIMA1, PKD2L1, LIMK1, ASCC3, RBM8A, UNC5D, UBXN10, SLC30A4, CARINH, TAB3, RIC3, TRH,
DBH, PSMB2, RAB3GAP1, ADAR, NTRK2, H2BC18, PDK3, GNG12, PDGFRB, DIDO1, DNAAF6, BGN, GNGT2, HBEGF, PCDH19, ZNF488, ARHGEF26, TMC5, C19orf12, GLYAT, PID1, CTPS2, APBB1, NLRC3, ANO5,
ASB16, VIRMA, ADCY1, SBNO1, FHDC1, PAG1, FASTKD2, SC5D, JCAD, SEMG1, USP48, FUT9, MYOCD, TMEM181, EXOC6, YPEL2, FADS1, NPY1R, CCL4, ASB7, PTGR3, TCOF1, FBXL7, KAT14, GFRA1,
FAT3, CYCSP5, TBC1D10A, LRRC8A, CLCN4, MMD2, IL17REL, TVP23C, MITF, KCTD6, CHRNA2, CCL4L2, LONRF2, ATAD2B, TTC17, TRIP13, ANGEL1, CSF2RB, ATP2A2, CAMK2A, FOXA3, ITCH, DFFA, RDH13, CNTN2,
TLN2, IDNK, IRS2, SEMA5A, ZBTB43, TSPAN11, APOA5, ARNT2, AMOT, P2RY2, CACNA2D2, SPART

Set: hsa-miR-3619-3p
